# nephroblastoma

Organism: Xenopus laevis
Source: Alliance of Genome Resources disease annotations
Evidence codes: IEA electronic annotation

A kidney cancer that affects the kidneys and typically occuring in children.

Associated genes (62):
- brca2.L (BRCA2, DNA repair associated L homeolog): implicated via orthology, IEA based on BRCA2 (Hsa)
- ccnd2.L (cyclin D2 L homeolog): marker via orthology, IEA based on CCND2 (Hsa)
- ccnd2.S (cyclin D2 S homeolog): marker via orthology, IEA based on CCND2 (Hsa)
- cd44.L (CD44 molecule (IN blood group) L homeolog): marker via orthology, IEA based on CD44 (Hsa)
- cd44.S (CD44 molecule (IN blood group) S homeolog): marker via orthology, IEA based on CD44 (Hsa)
- cdk4.S (cyclin-dependent kinase 4 S homeolog): marker via orthology, IEA based on CDK4 (Hsa)
- ctnnb1.L (catenin beta 1 L homeolog): implicated via orthology, IEA based on CTNNB1 (Hsa)
- ctnnb1.S (catenin beta 1 S homeolog): implicated via orthology, IEA based on CTNNB1 (Hsa)
- dicer1.L (dicer 1, ribonuclease III L homeolog): implicated via orthology, IEA based on DICER1 (Hsa)
- dicer1.S (dicer 1, ribonuclease III S homeolog): implicated via orthology, IEA based on DICER1 (Hsa)
- dis3l2.L (DIS3 like 3'-5' exoribonuclease 2 L homeolog): implicated via orthology, IEA based on DIS3L2 (Hsa)
- dis3l2.S (DIS3 like 3'-5' exoribonuclease 2 S homeolog): implicated via orthology, IEA based on DIS3L2 (Hsa)
- erbb2.L (erb-b2 receptor tyrosine kinase 2 L homeolog): marker via orthology, IEA based on ERBB2 (Hsa)
- erbb2.S (erb-b2 receptor tyrosine kinase 2 S homeolog): marker via orthology, IEA based on ERBB2 (Hsa)
- flt1.L (fms-related tyrosine kinase 1 L homeolog): marker via orthology, IEA based on FLT1 (Hsa)
- flt1.S (fms-related tyrosine kinase 1 S homeolog): marker via orthology, IEA based on FLT1 (Hsa)
- fzd7.L (frizzled class receptor 7 L homeolog): marker via orthology, IEA based on FZD7 (Hsa)
- fzd7.S (frizzled class receptor 7 S homeolog): marker via orthology, IEA based on FZD7 (Hsa)
- gpc3.L (glypican 3 L homeolog): implicated via orthology, IEA based on GPC3 (Hsa)
- gpc3.S (glypican 3 S homeolog): implicated via orthology, IEA based on GPC3 (Hsa)
- hif1a.L (hypoxia inducible factor 1 subunit alpha L homeolog): marker via orthology, IEA based on HIF1A (Hsa)
- hif1a.S (hypoxia inducible factor 1 subunit alpha S homeolog): marker via orthology, IEA based on HIF1A (Hsa)
- igf1r.L (insulin like growth factor 1 receptor L homeolog): implicated via orthology, IEA based on IGF1R (Hsa)
- igf1r.S (insulin like growth factor 1 receptor S homeolog): implicated via orthology, IEA based on IGF1R (Hsa)
- igf2r.L (insulin like growth factor 2 receptor L homeolog): implicated via orthology, IEA based on IGF2R (Hsa)
- jup.L (junction plakoglobin L homeolog): marker via orthology, IEA based on JUP (Hsa)
- jup.S (junction plakoglobin S homeolog): marker via orthology, IEA based on JUP (Hsa)
- kit.L (KIT proto-oncogene receptor tyrosine kinase L homeolog): marker via orthology, IEA based on KIT (Hsa)
- kit.S (KIT proto-oncogene receptor tyrosine kinase S homeolog): marker via orthology, IEA based on KIT (Hsa)
- mthfr.L (methylenetetrahydrofolate reductase (NAD(P)H) L homeolog): implicated via orthology, IEA based on MTHFR (Hsa)
- mthfr.S (methylenetetrahydrofolate reductase (NAD(P)H) S homeolog): implicated via orthology, IEA based on MTHFR (Hsa)
- myc.L (MYC proto-oncogene, bHLH transcription factor L homeolog): marker via orthology, IEA based on MYC (Hsa)
- myc.S (MYC proto-oncogene, bHLH transcription factor S homeolog): marker via orthology, IEA based on MYC (Hsa)
- pak1.L (p21 protein (Cdc42/Rac)-activated kinase 1 L homeolog): marker via orthology, IEA based on PAK1 (Hsa)
- pak1.S (p21 protein (Cdc42/Rac)-activated kinase 1 S homeolog): marker via orthology, IEA based on PAK1 (Hsa)
- pax2.L (paired box 2 L homeolog): marker via orthology, IEA based on PAX2 (Hsa)
- pax2.S (paired box 2 S homeolog): marker via orthology, IEA based on PAX2 (Hsa)
- pcna.L (proliferating cell nuclear antigen L homeolog): marker via orthology, IEA based on PCNA (Hsa)
- pcna.S (proliferating cell nuclear antigen S homeolog): marker via orthology, IEA based on PCNA (Hsa)
- pou6f2.L (POU class 6 homeobox 2 L homeolog): implicated via orthology, IEA based on POU6F2 (Hsa)
- ptgs2.L (prostaglandin-endoperoxide synthase 2 L homeolog): marker via orthology, IEA based on PTGS2 (Hsa)
- ptgs2.S (prostaglandin-endoperoxide synthase 2S homeolog): marker via orthology, IEA based on PTGS2 (Hsa)
- rest.L (RE1 silencing transcription factor L homeolog): implicated via orthology, IEA based on REST (Hsa)
- rest.S (RE1 silencing transcription factor S homeolog): implicated via orthology, IEA based on REST (Hsa)
- serpinf1.L (serpin peptidase inhibitor, clade F (alpha-2 antiplasmin, pigment epithelium derived factor), member 1 L homeolog): marker via orthology, IEA based on SERPINF1 (Hsa)
- six1.L (SIX homeobox 1 L homeolog): implicated via orthology, IEA based on SIX1 (Hsa)
- six1.S (SIX homeobox 1 S homeolog): implicated via orthology, IEA based on SIX1 (Hsa)
- slc2a1.L (solute carrier family 2 (facilitated glucose transporter), member 1 L homeolog): marker via orthology, IEA based on SLC2A1 (Hsa)
- slc2a1.S (solute carrier family 2 (facilitated glucose transporter), member 1 S homeolog): marker via orthology, IEA based on SLC2A1 (Hsa)
- stat1.L (signal transducer and activator of transcription 1 L homeolog): marker via orthology, IEA based on STAT1 (Hsa)
- stat1.S (signal transducer and activator of transcription 1 S homeolog): marker via orthology, IEA based on STAT1 (Hsa)
- stat3.L (signal transducer and activator of transcription 3 gene 1 L homeolog): marker via orthology, IEA based on STAT3 (Hsa)
- tert.L (telomerase reverse transcriptase L homeolog): marker via orthology, IEA based on TERT (Hsa)
- top2a.L (DNA topoisomerase II alpha L homeolog): marker via orthology, IEA based on TOP2A (Hsa)
- tp73.L (tumor protein p73 L homeolog): implicated via orthology, IEA based on TP73 (Hsa)
- tp73.S (tumor protein p73 S homeolog): implicated via orthology, IEA based on TP73 (Hsa)
- vegfc.L (vascular endothelial growth factor C L homeolog): marker via orthology, IEA based on VEGFC (Hsa)
- vegfc.S (vascular endothelial growth factor C S homeolog): marker via orthology, IEA based on VEGFC (Hsa)
- wif1.L (WNT inhibitory factor 1 L homeolog): marker via orthology, IEA based on WIF1 (Hsa)
- wif1.S (WNT inhibitory factor 1 S homeolog): marker via orthology, IEA based on WIF1 (Hsa)
- wt1.L (WT1 transcription factor L homeolog): implicated via orthology, IEA based on WT1 (Hsa)
- wt1.S (WT1 transcription factor S homeolog): implicated via orthology, IEA based on WT1 (Hsa)

Further genes annotated to more specific terms (15):
- bmi1.L (BMI1 proto-oncogene, polycomb ring finger L homeolog)
- bmi1.S (BMI1 proto-oncogene, polycomb ring finger S homeolog)
- ezh2.L (enhancer of zeste 2 polycomb repressive complex 2 subunit L homeolog)
- ezh2.S (enhancer of zeste 2 polycomb repressive complex 2 subunit S homeolog)
- sall1.L (spalt-like transcription factor 1 L homeolog)
- sall1.S (spalt-like transcription factor 1 S homeolog)
- six2.L (SIX homeobox 2 L homeolog)
- six2.S (SIX homeobox 2 S homeolog)
- suz12.L (SUZ12, polycomb repressive complex 2 subunit L homeolog)
- tek.L (TEK receptor tyrosine kinase L homeolog)
- tek.S (TEK receptor tyrosine kinase S homeolog)
- trim28.L (tripartite motif containing 28 L homeolog)
- trim28.S (tripartite motif containing 28 S homeolog)
- vegfa.L (vascular endothelial growth factor A L homeolog)
- vegfa.S (vascular endothelial growth factor A S homeolog)

Identifier: DOID:2154
Synonyms: bilateral Wilms tumor; childhood renal Wilms' cancer; nephroblastomas; renal Wilms tumor; Wilm's tumor; Wilms tumor
Parent terms: is a kidney cancer; is a Complex and Mixed Neoplasms; is a Hereditary Neoplastic Syndromes
Child terms with annotated genes: Perlman syndrome (2); Denys-Drash syndrome (2); renal Wilms' tumor (17); hereditary Wilms' tumor (2)
